Gene list: GOBP_PROTEIN_LOCALIZATION_TO_NUCLEOLUS
Species: Mus musculus
Database: MSigDB 2026.2.Mm, GO biological process
Description: protein localization to nucleolus
Exact source: GO:1902570

Members (27):
- Nmd3 (NMD3 ribosome export adaptor)
- Heatr1 (HEAT repeat containing 1)
- Rpf2 (ribosome production factor 2 homolog)
- Utp14a (UTP14A small subunit processome component)
- Pinx1 (PIN2/TERF1 interacting, telomerase inhibitor 1)
- Nvl (nuclear VCP-like)
- Tert (telomerase reverse transcriptase)
- Polr1a (polymerase (RNA) I polypeptide A)
- Cops9 (COP9 signalosome subunit 9)
- Npm1 (nucleophosmin 1)
- Glul (glutamate-ammonia ligase)
- Rrs1 (ribosome biogenesis regulator 1)
- 1700009N14Rik (RIKEN cDNA 1700009N14 gene)
- Rasl2-9 (RAS-like, family 2, locus 9)
- Utp14b (UTP14B small subunit processome component)
- Mcrs1 (microspherule protein 1)
- Nol8 (nucleolar protein 8)
- Cdkn2a (cyclin dependent kinase inhibitor 2A)
- Noc4l (NOC4 like)
- Utp25 (UTP25 small subunit processome component)
- Sigmar1 (sigma non-opioid intracellular receptor 1)
- Cacnb4 (calcium channel, voltage-dependent, beta 4 subunit)
- Wrn (Werner syndrome RecQ like helicase)
- Nop53 (NOP53 ribosome biogenesis factor)
- Nop14 (NOP14 nucleolar protein)
- Ran (RAN, member RAS oncogene family)
- Rrp7a (ribosomal RNA processing 7 homolog A)
